positive regulation of antimicrobial humoral response
Xenopus laevis, Gene Ontology annotations

Any process that activates or increases the frequency, rate, or extent of an antimicrobial humoral response.

Identifier: GO:0002760
Synonyms: up regulation of antimicrobial humoral response; up-regulation of antimicrobial humoral response; upregulation of antimicrobial humoral response
Parent terms: is a regulation of antimicrobial humoral response; is a positive regulation of response to biotic stimulus; is a positive regulation of humoral immune response; is a positive regulation of defense response; is a positive regulation of response to external stimulus
Regulates: positively regulates antimicrobial humoral response
Aspect: biological process
Evidence codes: IEA electronic annotation

Genes annotated directly (2):
- acod1.L (aconitate decarboxylase 1 L homeolog): acts upstream of or within, IEA
- acod1lb.L (aconitate decarboxylase 1 like gene b L homeolog): acts upstream of or within, IEA
